# Myometrial relaxation and contraction pathways

Organism: Homo sapiens
Source: Harmonizome dataset WikiPathways Pathways 2024
Set type: pathway
Association: protein-pathway associations from curated pathways
Measurement: association by literature curation

Genes (156):
ACKR3, ACKR5, ACTA1, ACTA2, ACTB, ACTC1, ACTG1, ADCY1, ADCY2, ADCY3, ADCY4, ADCY5, ADCY6, ADCY7, ADCY8, ADCY9, ADM, ARRB1, ARRB2, ATF1, ATF2, ATF3, ATF4, ATF5, ATF6B,
ATP2A2, ATP2A3, CACNB3, CALCA, CALD1, CALM1, CALM2, CALM3, CAMK2A, CAMK2B, CAMK2D, CAMK2G, CNN1, CNN2, CORIN, CRCP, CREB1, CREB3, CRH, CRHR1, DGKZ, ETS2, FOS, GABPA, GABPB1,
GJA1, GNAQ, GNAS, GNB1, GNB2, GNB3, GNB4, GNB5, GNG11, GNG12, GNG13, GNG2, GNG3, GNG4, GNG5, GNG7, GNG8, GNGT1, GRK4, GRK5, GRK6, GSTO1, GUCA2A, GUCA2B, GUCY1A1,
IGFBP1, IGFBP2, IGFBP3, IGFBP4, IGFBP5, IGFBP6, IL1B, IL6, ITPR1, ITPR2, ITPR3, JUN, LINC02210-CRHR1, LPAR1, MAFF, MYL2, MYL4, MYLK2, NFKB1, NOS1, NOS3, OXT, OXTR, PDE4B, PDE4D,
PKIA, PKIB, PKIG, PLCB3, PLCD1, PLCG1, PLCG2, PRKACA, PRKACB, PRKAR1A, PRKAR1B, PRKAR2A, PRKAR2B, PRKCA, PRKCB, PRKCD, PRKCE, PRKCG, PRKCH, PRKCQ, PRKCZ, PRKD1, RAMP1, RAMP2, RAMP3,
RGS1, RGS10, RGS11, RGS14, RGS16, RGS17, RGS18, RGS19, RGS2, RGS20, RGS3, RGS4, RGS5, RGS6, RGS7, RGS9, RLN1, RXFP1, RXFP2, RYR1, RYR2, RYR3, SFN, SLC8A1, SP1,
YWHAB, YWHAE, YWHAG, YWHAH, YWHAQ, YWHAZ

Link: https://www.wikipathways.org/pathways/WP289.html
